Organism: Homo sapiens
Source: Harmonizome dataset PANTHER Pathways
Set type: pathway
Association: protein-pathway associations from curated pathways
Measurement: association by literature curation

Genes (14):
- AKT1 (AKT serine/threonine kinase 1)
- AKT2 (AKT serine/threonine kinase 2)
- AKT3 (AKT serine/threonine kinase 3)
- ARNT (aryl hydrocarbon receptor nuclear translocator)
- CREBBP (CREB binding lysine acetyltransferase)
- EGLN1 (egl-9 family hypoxia inducible factor 1)
- EGLN2 (egl-9 family hypoxia inducible factor 2)
- EGLN3 (egl-9 family hypoxia inducible factor 3)
- HIF1A (hypoxia inducible factor 1 subunit alpha)
- MTOR (mechanistic target of rapamycin kinase)
- PTEN (phosphatase and tensin homolog)
- TXN (thioredoxin)
- TXN2 (thioredoxin 2)
- VHL (von Hippel-Lindau tumor suppressor)

Set: Hypoxia response via HIF activation
Link: http://www.pantherdb.org/pathway/pathDetail.do?clsAccession=P00030
